Organism: Homo sapiens
Source: GTRD 20.06 (part 5 of 6)
Method: at least one ChIP-seq meta-cluster of the factor in the promoter, -1000 to +100 bp from the transcription start site

Bound genes, continued:
MTHFD2, MTHFD2L, MTHFR, MTHFSD, MTIF2, MTIF3, MTLN, MTM1, MTMR10, MTMR11, MTMR12, MTMR14, MTMR2, MTMR3, MTMR4, MTMR9, MTMR9LP, MTNAP1, MTND2P2, MTND2P23, MTND2P33, MTND4LP1, MTND4LP11, MTND4P10, MTND4P24,
MTND4P6, MTO1, MTOR, MTR, MTRES1, MTRES1P1, MTREX, MTRF1, MTRF1L, MTRR, MTSS1, MTSS2, MTTP, MTURN, MTUS1, MTUS1-DT, MTX2, MTX3, MUC12-AS1, MUC19, MUC5B, MUCL1, MUL1, MUS81, MUTYH,
MVB12A, MVB12B, MVD, MVK, MVP, MX1, MX2, MXD1, MXD3, MXD4, MXI1, MXRA7, MXRA8, MYADM, MYBBP1A, MYBL1, MYBL2, MYBPC1, MYC, MYCBP, MYCBP2, MYCBPAP, MYCL, MYCL-AS1, MYDGF,
MYEF2, MYEOV, MYG1, MYH10, MYH15, MYH7, MYH9, MYH9-DT, MYL11, MYL12-AS1, MYL12A, MYL12B, MYL2, MYL5, MYL6, MYL6B, MYL6B-AS1, MYL9, MYLIP, MYLK, MYNN, MYO10, MYO15A, MYO15B, MYO16,
MYO18A, MYO18B, MYO19, MYO1A, MYO1B, MYO1B-AS1, MYO1C, MYO1D, MYO1H, MYO3B-AS1, MYO5B, MYO6, MYO7A, MYO9A, MYO9B, MYOCD, MYOF, MYOM2, MYOM3, MYPN, MYPOP, MYRF, MYRIP, MZF1, MZT1,
MZT2A, MZT2B, N4BP1, N4BP2L1, N4BP2L2, N4BP3, NAA10, NAA15, NAA16, NAA20, NAA25, NAA30, NAA35, NAA38, NAA40, NAA50, NAA50P2, NAA60, NAA80, NAAA, NAALADL2, NAB1, NAB2, NABP1, NABP2,
NACA, NACA4P, NACAD, NACC1, NADK, NADK2, NADSYN1, NAE1, NAF1, NAGK, NAGLU, NAGPA, NAGPA-AS1, NAGS, NAIF1, NALCN, NALCN-AS1, NALF1, NALT1, NAMPT, NAMPT-AS1, NANOS3, NANP, NANS, NAP1L1,
NAP1L2, NAP1L4, NAP1L6P, NAPA, NAPB, NAPEPLD, NAPG, NAPSA, NARF, NARF-AS2, NARS1, NARS2, NAT10, NAT14, NAT8, NAT9, NATD1, NAV2, NAV2-AS3, NAV3, NAXD, NAXD-AS1, NBAS, NBEAL1, NBEAL2,
NBN, NBPF11, NBPF12, NBPF19, NBPF25P, NBPF26, NBPF9, NBR1, NBR2, NCALD, NCAM1, NCAM1-AS2, NCAM2, NCAPD2, NCAPD3, NCAPG, NCAPG2, NCAPH, NCAPH2, NCBP1, NCBP2, NCBP2AS2, NCBP3, NCEH1, NCF2,
NCF4, NCF4-AS1, NCKAP1, NCKAP5, NCKAP5L, NCKIPSD, NCOA2, NCOA3, NCOA4, NCOA5, NCOA6, NCOA7, NCOR1, NCOR2, NCR1, NCR3, NCS1, NCSTN, NDC80, NDE1, NDEL1, NDNF, NDOR1, NDRG1, NDRG2,
NDRG3, NDRG4, NDST1, NDST2, NDST3, NDST4, NDUFA10, NDUFA11, NDUFA12, NDUFA13, NDUFA2, NDUFA5, NDUFA6, NDUFA6-DT, NDUFA7, NDUFA9, NDUFAB1, NDUFAF1, NDUFAF3, NDUFAF4, NDUFAF5, NDUFAF6, NDUFAF7, NDUFAF8, NDUFB1,
NDUFB10, NDUFB11, NDUFB2, NDUFB3, NDUFB5, NDUFB6, NDUFB7, NDUFB8, NDUFB9, NDUFC1, NDUFC2, NDUFC2-KCTD14, NDUFS1, NDUFS2, NDUFS3, NDUFS4, NDUFS5, NDUFS5P1, NDUFS7, NDUFS8, NDUFV1, NDUFV1-DT, NDUFV2, NDUFV2-AS1, NDUFV3,
NEAT1, NEB, NEBL, NECAB2, NECAB3, NECAP1, NECAP2, NECTIN1, NECTIN2, NECTIN2P1, NECTIN3, NECTIN4, NEDD1, NEDD4, NEDD4L, NEDD8, NEDD8-MDP1, NEDD9, NEFM, NEGR1-IT1, NEIL2, NEK1, NEK10, NEK11, NEK2,
NEK2-DT, NEK4, NEK6, NEK7, NEK8, NEK9, NELFA, NELFB, NELFCD, NELFE, NEMF, NEMP1, NEMP2, NEMP2-DT, NES, NET1, NEU1, NEU3, NEURL1-AS1, NEURL1B, NEURL2, NEURL3, NEURL4, NEXN-AS1, NF1,
NF2, NFASC, NFAT5, NFATC1, NFATC2, NFATC2IP, NFATC3, NFATC4, NFE2L1, NFE2L1-DT, NFE2L2, NFE2L3, NFIA, NFIA-AS2, NFIB, NFIC, NFIL3, NFIX, NFKB2, NFKBIA, NFKBIB, NFKBID, NFKBIE, NFKBIL1, NFKBIZ,
NFS1, NFU1, NFX1, NFXL1, NFYA, NFYC, NGDN, NGEF, NGF, NGFR, NGLY1, NGRN, NHEJ1, NHERF1, NHERF2, NHLRC1, NHLRC3, NHP2, NHS, NHSL1, NHSL3, NIBAN1, NIBAN2, NICN1, NID1,
NIF3L1, NIFK, NIFK-AS1, NIM1K, NIN, NINJ1, NINJ2, NINL, NIP7, NIPA1, NIPA2, NIPAL3, NIPBL, NIPSNAP1, NIPSNAP2, NIPSNAP3A, NISCH, NKAIN1, NKAIN4, NKAP, NKAPD1, NKAPP1, NKD1, NKILA, NKIRAS1,
NKIRAS2, NKPD1, NKTR, NKX2-1, NKX3-1, NKX3-2, NLE1, NLGN1, NLGN1-AS1, NLGN2, NLGN4X, NLGN4Y-AS1, NLK, NLN, NLRC4, NLRC5, NLRP1, NLRP10, NLRP14, NLRP2, NLRP3, NLRX1, NMB, NMBR, NMD3,
NME1, NME1-NME2, NME2, NME6, NME7, NME9, NMI, NMNAT1, NMNAT2, NMRAL1, NMT1, NMT2, NNMT, NNT, NOA1, NOAZFP, NOB1, NOC3L, NOC4L, NOCT, NOD1, NOL10, NOL11, NOL12, NOL3,
NOL4, NOL4L, NOL6, NOL8, NOL9, NOLC1, NOP10, NOP14, NOP16, NOP2, NOP53, NOP56, NOP58, NOP9, NOPCHAP1, NORAD, NOS1, NOS3, NOSIP, NOTCH1, NOTUM, NOVA2, NOX4, NOX5, NOXA1,
NOXO1, NPAS1, NPAS2, NPAT, NPB, NPC1, NPC1L1, NPC2, NPDC1, NPEPPS, NPEPPSP1, NPFFR2, NPHP1, NPHP3, NPHP3-ACAD11, NPHP3-AS1, NPHP4, NPIPB2, NPIPB8, NPLOC4, NPM1, NPM3, NPPA-AS1, NPPB, NPPC,
NPR3, NPRL3, NPS, NPTN, NPTXR, NPW, NPY1R, NQO1, NQO1-DT, NQO2, NQO2-AS1, NR0B2, NR1D1, NR1D2, NR1H2, NR1H3, NR1H4, NR1I3, NR2C1, NR2C2, NR2C2AP, NR2F1, NR2F1-AS1, NR2F2, NR2F2-AS1,
NR2F6, NR3C1, NR3C2, NR4A1, NR4A2, NR4A3, NR5A2, NR6A1, NRARP, NRAS, NRAV, NRBF2, NRBP1, NRBP2, NRDC, NRDE2, NREP, NREP-AS1, NRF1, NRG1, NRG2, NRG4, NRIP1, NRIP3-DT, NRL,
NRM, NRP1, NRP2, NRROS, NRSN2, NRTN, NRXN1, NRXN2, NRXN3, NSA2, NSD2, NSD3, NSDHL, NSFL1C, NSG2, NSL1, NSMAF, NSMCE1, NSMCE1-DT, NSMCE2, NSMCE3, NSMCE4A, NSMF, NSRP1, NSUN2,
NSUN3, NSUN4, NSUN5, NSUN6, NT5C, NT5C3A, NT5DC2, NT5DC3, NT5DC4, NT5E, NT5M, NTAN1, NTAQ1, NTF4, NTHL1, NTM, NTM-AS3, NTN4, NTNG1, NTPCR, NTRAS, NTRK1, NTRK3, NUAK1, NUAK2,
NUB1, NUBP1, NUBP2, NUBPL, NUCB1, NUCB2, NUCKS1, NUCLEOLIN, NUDC, NUDCD1, NUDCD2, NUDCD3, NUDT1, NUDT12, NUDT13, NUDT15, NUDT16, NUDT16-DT, NUDT16L1, NUDT17, NUDT18, NUDT19, NUDT2, NUDT21, NUDT3,
NUDT4, NUDT5, NUDT6, NUDT7, NUDT8, NUDT9, NUF2, NUFIP2, NUMA1, NUMBL, NUP107, NUP133, NUP153, NUP155, NUP160, NUP188, NUP205, NUP214, NUP35, NUP37, NUP42, NUP43, NUP50, NUP50-DT, NUP54,
NUP58, NUP62, NUP85, NUP88, NUP93, NUP93-DT, NUP98, NUPR1, NUS1, NUSAP1, NUTF2, NUTF2P6, NUTM1, NUTM2A-AS1, NUTM2B-AS1, NXF1, NXN, NXNL2, NXPE2, NXPE3, NXT1, NXT2, NYNRIN, OAF, OARD1,
OAS2, OAT, OAZ1, OAZ2, OAZ3, OBSCN-AS1, OBSL1, OCEL1, OCIAD1, ODAD1, ODAD3, ODAD4, ODAM, ODAPH, ODC1, ODF2, ODF2L, ODR4, OFD1, OGA, OGDH, OGDHL, OGFOD1, OGFOD2, OGFR,
OGFR-AS1, OGFRL1, OGG1, OGN, OGT, OIP5, OIP5-AS1, OLA1, OLAH, OLFML2A, OLFML2B, OLFML3, OLIG2, OLMALINC, OLR1, OMA1, ONECUT2, OOSP1P1, OPA1, OPA3, OPHN1, OPN3, OPN4, OPN5, OPRD1,
OPTN, OR10J2P, OR10J6P, OR14A2, OR1X1P, OR1X5P, OR2A5, OR2F2, OR2G1P, OR2M5, OR4F15, OR56A1, OR56B1, OR56B3P, OR5G5P, OR5H7P, OR5P1P, OR6C70, OR7E14P, OR8D1, OR9G1, ORAI1, ORAI2, ORAI3, ORC1,
ORC2, ORC3, ORC4, ORC6, ORMDL1, ORMDL2, ORMDL3, OS9, OSBP, OSBP2, OSBPL10, OSBPL11, OSBPL1A, OSBPL3, OSBPL5, OSBPL6, OSBPL7, OSBPL8, OSBPL9, OSCP1, OSER1, OSER1-DT, OSGEP, OSGEPL1, OSGEPL1-AS1,
OSGIN1, OSMR, OSR2, OST4, OSTC, OSTM1, OSTN-AS1, OTOGL, OTUB1, OTUB2, OTUD1, OTUD3, OTUD4, OTUD5, OTUD6B, OTUD6B-AS1, OTUD7A, OTUD7B, OTULIN, OTULIN-DT, OTX1, OVCA2, OVGP1, OVOS2P, OXA1L,
OXA1L-DT, OXCT1, OXLD1, OXNAD1, OXSM, OXSR1, OXTR, P2RX4, P2RX6, P2RX7, P2RY1, P2RY6, P3H1, P3H2, P3H2-AS1, P3H3, P3H4, P4HA1, P4HA2, P4HA3, P4HB, P4HTM, PA2G4, PABIR1, PABIR3,
PABPC1, PABPC1L, PABPC4, PABPC5, PABPN1, PACC1, PACRG, PACRG-AS1, PACRGL, PACS1, PACS2, PACSIN1, PACSIN2, PACSIN3, PADI1, PADI4, PAEP, PAEPP1, PAF1, PAFAH1B1, PAFAH1B2, PAFAH1B3, PAFAH2, PAG1, PAGR1,
PAH, PAICS, PAIP2, PAIP2B, PAK1, PAK1IP1, PAK2, PAK3, PAK4, PALB2, PALD1, PALLD, PALM, PALM2, PALM2AKAP2, PALM3, PALMD, PALS1, PALS2, PAM, PAM16, PAMR1, PAN2, PAN3, PANK1,
PANK1-AS1, PANK2, PANK3, PANK4, PANX1, PAOX, PAPLN, PAPOLA, PAPOLG, PAPPA, PAPSS1, PAPSS2, PAQR3, PAQR4, PAQR5, PAQR8, PARAIL, PARD3, PARD6A, PARD6B, PARD6G-AS1, PARG, PARGP1, PARK7, PARL,
PARM1, PARN, PARP1, PARP11, PARP12, PARP16, PARP2, PARP3, PARP4, PARP6, PARP8, PARP9, PARPBP, PARS2, PART1, PARVA, PARVB, PARVG, PASK, PATJ, PATL1, PATL1-DT, PATL2, PATZ1, PAWR,
PAWRP1, PAX3, PAX8, PAX8-AS1, PAXBP1, PAXBP1-AS1, PBDC1, PBK, PBLD, PBRM1, PBX1, PBX2, PBX4, PBXIP1, PC, PCAT19, PCAT7, PCBD1, PCBD2, PCBP1, PCBP1-AS1, PCBP2, PCBP3, PCBP4, PCCA,
PCCB, PCDH1, PCDH10, PCDH10-DT, PCDH17, PCDH18, PCDH9, PCDHA13, PCDHAC1, PCDHB3, PCDHGB7, PCDHGC3, PCED1A, PCED1B-AS1, PCF11, PCGF1, PCGF2, PCGF3, PCGF3-AS1, PCGF5, PCGF6, PCID2, PCIF1, PCK1, PCLAF,
PCLO, PCM1, PCMT1, PCNA, PCNAP4, PCNP, PCNT, PCNX1, PCNX2, PCNX3, PCNX4, PCNX4-DT, PCOLCE, PCOLCE-AS1, PCSK1, PCSK2, PCSK4, PCSK7, PCSK9, PCTP, PCYOX1, PCYOX1L, PCYT1A, PCYT1B, PCYT2,
PDAP1, PDCD10, PDCD11, PDCD1LG2, PDCD2, PDCD2L, PDCD4, PDCD5, PDCD6, PDCD6IP, PDCD6IPP2, PDCD7, PDCL, PDCL3, PDE11A, PDE2A, PDE2A-AS1, PDE3B, PDE4A, PDE4B, PDE4D, PDE4D-AS1, PDE4DIPP6, PDE5A, PDE6D,
PDE6G, PDE7A, PDE7B, PDE7B-AS1, PDE8A, PDF, PDGFA, PDGFB, PDGFC, PDGFRB, PDHB, PDHX, PDIA3, PDIA4, PDIA5, PDIA6, PDIK1L, PDK1, PDK2, PDK3, PDLIM1, PDLIM2, PDLIM3, PDLIM4, PDLIM5,
PDLIM7, PDP1, PDP2, PDPK1, PDPR, PDPR2P, PDRG1, PDS5A, PDS5B, PDSS1, PDSS2, PDXDC1, PDXDC2P, PDXDC2P-NPIPB14P, PDXK, PDXP, PDXP-DT, PDZD2, PDZD7, PDZD8, PDZD9, PDZK1, PDZK1IP1, PDZPH1P, PDZRN3,
PDZRN4, PEAK1, PEBP1, PECAM1, PECR, PEDS1, PEDS1-UBE2V1, PEF1, PEG10, PEG3, PELATON, PELI1, PELI3, PELP1, PELP1-DT, PEMT, PEPD, PER1, PER2, PER3, PERP, PES1, PET100, PET117, PEX10,
PEX11A, PEX11B, PEX11G, PEX12, PEX13, PEX14, PEX16, PEX19, PEX2, PEX26, PEX3, PEX39, PEX5, PEX6, PEX7, PFAS, PFDN1, PFDN4, PFDN5, PFDN6, PFKFB1, PFKFB3, PFKFB3-AS1, PFKFB4, PFKM,
PFN1, PFN2, PGAM1, PGAM1P5, PGAM5, PGAP1, PGAP2, PGAP3, PGAP4, PGAP6, PGBD1, PGBD4, PGBD5, PGCKA1, PGD, PGGT1B, PGK1, PGM1, PGM2, PGM3, PGM5P2, PGP, PGPEP1, PGR, PGRMC1,
PGRMC2, PGS1, PHACTR1, PHACTR4, PHAF1, PHAX, PHB1, PHB2, PHC2, PHETA1, PHEX-AS1, PHF1, PHF10, PHF11, PHF12, PHF13, PHF14, PHF19, PHF20, PHF20L1, PHF21A, PHF23, PHF24, PHF3, PHF5A,
PHF7, PHF8, PHIP, PHKA1, PHKA2, PHKB, PHKG1, PHKG2, PHLDA1, PHLDA2, PHLDA3, PHLDB1, PHLDB2, PHLDB3, PHLPP1, PHOSPHO1, PHOSPHO2, PHPT1, PHRF1, PHTF1, PHTF2, PHYH, PHYHD1, PHYHIP, PHYKPL,
PI16, PI3, PI4K2A, PI4K2B, PI4KA, PI4KB, PIANP, PIAS1, PIAS2, PIAS3, PIAS4, PIBF1, PICALM, PICART1, PICK1, PID1, PIERCE1, PIERCE2, PIEZO2, PIF1, PIGA, PIGB, PIGBOS1, PIGC, PIGF,
PIGG, PIGH, PIGK, PIGL, PIGN, PIGO, PIGO-AS1, PIGP, PIGS, PIGT, PIGU, PIGV, PIGW, PIGX, PIH1D1, PIH1D2, PIK3C2A, PIK3C2B, PIK3C2G, PIK3C3, PIK3CD, PIK3CD-AS2, PIK3IP1, PIK3R1, PIK3R4,
PIKFYVE, PIM1, PIM2, PIM3, PIMREG, PINK1, PINX1, PIP4K2A, PIP4K2B, PIP4P1, PIP4P2, PIP5K1A, PIP5K1C, PIP5KL1, PIPOX, PIR, PIRAT1, PISD, PITHD1, PITPNA, PITPNA-AS1, PITPNB, PITPNC1, PITPNM1, PITPNM2,
PITPNM3, PITRM1, PITX1, PITX1-AS1, PITX2, PITX3, PIWIL2, PIWIL4, PJA2, PJVK, PKD1, PKD1L1, PKD1L2, PKD1P6, PKD2, PKD2L2, PKIA, PKIB, PKIG, PKLR, PKM, PKMYT1, PKN1, PKN2, PKN3,
PKNOX1, PKP2, PKP3, PKP4, PKP4-AS1, PLA2G12A, PLA2G15, PLA2G4A, PLA2G4C, PLA2G4E-AS1, PLA2G6, PLAA, PLAAT1, PLAAT3, PLAAT4, PLAC8, PLAC9, PLAG1, PLAGL1, PLAGL2, PLAT, PLAU, PLAUR, PLB1, PLBD2,
PLCB3, PLCB4, PLCD1, PLCE1-AS2, PLCG1, PLCG1-AS1, PLCH1, PLCL2, PLCXD1, PLCXD2, PLCZ1, PLD1, PLD2, PLD3, PLD6, PLEC, PLEKHA3, PLEKHA5, PLEKHA6, PLEKHA7, PLEKHA8, PLEKHB1, PLEKHB2, PLEKHF2, PLEKHG1,
PLEKHG2, PLEKHG3, PLEKHG4, PLEKHG4B, PLEKHG5, PLEKHH1, PLEKHH2, PLEKHH3, PLEKHJ1, PLEKHM1, PLEKHM1P1, PLEKHM3, PLEKHN1, PLEKHO1, PLEKHO2, PLG, PLGRKT, PLIN2, PLIN3, PLIN4, PLIN5, PLK1, PLK2, PLK3, PLLP,
PLOD1, PLOD2, PLOD3, PLP2, PLPBP, PLPP1, PLPP3, PLPP4, PLPP5, PLPP6, PLPP7, PLPPR3, PLS1, PLS3, PLSCR1, PLSCR3, PLSCR4, PLSCR5, PLTP, PLXDC1, PLXNA2, PLXNA4, PLXNB1, PLXNB2, PLXNB3,
PLXNC1, PLXND1, PM20D2, PMAIP1, PMCH, PMEL, PMEPA1, PMF1, PMF1-BGLAP, PMFBP1, PML, PMM1, PMP22, PMPCA, PMPCB, PMS1, PMS2, PMS2CL, PMS2P3, PMS2P4, PMVK, PNCK, PNKD, PNKP, PNMA1,
PNMT, PNN, PNO1, PNP, PNPLA1, PNPLA2, PNPLA3, PNPLA4, PNPLA6, PNPLA7, PNPLA8, PNPO, PNPT1, PNRC1, PNRC1-DT, PNRC2, POC1A, POC5, PODXL, POFUT1, POFUT2, POFUT3, POGK, POGLUT1, POGLUT2,
POGLUT3, POGZ, POLA1, POLA2, POLD1, POLD2, POLD3, POLD4, POLDIP2, POLDIP3, POLE, POLE3, POLE4, POLG, POLG-DT, POLG2, POLH, POLI, POLK, POLL, POLM, POLN, POLQ, POLR1A, POLR1B,
POLR1C, POLR1E, POLR1F, POLR1G, POLR1H, POLR1HASP, POLR2B, POLR2C, POLR2D, POLR2E, POLR2F, POLR2F-AS1, POLR2G, POLR2H, POLR2I, POLR2J2, POLR2J2-UPK3BL1, POLR2J3-UPK3BL2, POLR2J4, POLR2K, POLR2L, POLR2M, POLR3A, POLR3B, POLR3D,
POLR3E, POLR3G, POLR3GL, POLR3H, POLR3K, POLRMT, POM121, POM121C, POM121L2, POMK, POMP, POMT1, POMT2, PON1, POP1, POP4, POP5, POP7, POPDC3, POR, POT1, POU2AF1, POU2F1, POU2F2, POU2F3,
POU3F2, POU4F1, POU6F1, POU6F2, PPA1, PPA2, PPAN, PPAN-P2RY11, PPARA, PPARD, PPARG, PPARGC1A, PPARGC1B, PPAT, PPCDC, PPCS, PPDPF, PPEF1, PPFIA1, PPFIA3, PPFIA4, PPFIBP1, PPFIBP2, PPHLN1, PPIA,
PPIAP63, PPIAP68, PPIAP75, PPIAP81, PPIB, PPID, PPIE, PPIEL, PPIF, PPIG, PPIH, PPIL1, PPIL2, PPIL3, PPIL4, PPIP5K2, PPM1A, PPM1B, PPM1D, PPM1F, PPM1G, PPM1H, PPM1J, PPM1K, PPM1K-DT,
PPM1L, PPM1N, PPME1, PPP1CA, PPP1CB, PPP1CC, PPP1R10, PPP1R11, PPP1R12A, PPP1R12B, PPP1R12C, PPP1R13B, PPP1R13B-DT, PPP1R13L, PPP1R14A, PPP1R14B, PPP1R14B-AS1, PPP1R15A, PPP1R15B, PPP1R16A, PPP1R18, PPP1R2, PPP1R21, PPP1R35, PPP1R37,
PPP1R3C, PPP1R3D, PPP1R3E, PPP1R3F, PPP1R42, PPP1R7, PPP1R8, PPP1R9A-AS1, PPP1R9B, PPP2CA, PPP2CB, PPP2R1A, PPP2R1B, PPP2R2A, PPP2R2B, PPP2R2C, PPP2R2D, PPP2R3B, PPP2R3C, PPP2R5A, PPP2R5B, PPP2R5C, PPP2R5D, PPP2R5E, PPP3CA,
PPP3CB, PPP3CB-AS1, PPP3CC, PPP3R1, PPP4C, PPP4R3A, PPP4R3B, PPP4R3B-DT, PPP4R4, PPP5C, PPP5D1P, PPP6C, PPP6R1, PPP6R2, PPP6R3, PPRC1, PPT1, PPT2, PPT2-EGFL8, PPTC7, PRADC1, PRAF2, PRAG1, PRAME, PRANCR,
PRAP1, PRC1, PRCC, PRCD, PRCP, PRDM1, PRDM10, PRDM10-DT, PRDM11, PRDM15, PRDM2, PRDM4, PRDM9, PRDX1, PRDX3, PRDX4, PRDX5, PREB, PRECSIT, PRELID1, PRELID2, PRELID3A, PRELID3B, PRELID3BP5, PREP,
PREPL, PREX1, PRG4, PRH1, PRH1-PRR4, PRICKLE1, PRICKLE2, PRICKLE2-AS3, PRIM1, PRIM2, PRIMPOL, PRKAA1, PRKAA2, PRKAB1, PRKAB2, PRKACA, PRKACB, PRKAG1, PRKAG2, PRKAG3, PRKAR2A, PRKAR2A-AS1, PRKAR2B, PRKCA, PRKCD,
PRKCE, PRKCH, PRKCI, PRKCSH, PRKCZ, PRKCZ-AS1, PRKD2, PRKD3, PRKDC, PRKG1, PRKG1-AS1, PRKG2-AS1, PRKN, PRKRA, PRKRIP1, PRLR, PRMT1, PRMT2IP, PRMT3, PRMT5, PRMT5-DT, PRMT7, PRMT8, PRMT9, PRNP,
PROB1, PROCA1, PROCR, PRORP, PRORSD1P, PROS1, PROSER1, PROSER2, PROSER3, PROX1, PRP4K, PRPF18, PRPF19, PRPF3, PRPF31, PRPF38A, PRPF38B, PRPF39, PRPF39-DT, PRPF4, PRPF40A, PRPF40B, PRPF6, PRPF8, PRPS1,
PRPSAP1, PRPSAP2, PRR11, PRR13, PRR14, PRR14L, PRR16, PRR25, PRR3, PRR4, PRR5, PRR5-ARHGAP8, PRR5L, PRR7, PRR9, PRRC1, PRRC2A, PRRC2C, PRRG2, PRRG3, PRRT1, PRRT1B, PRRT2, PRRT3, PRRT3-AS1,
PRRX1, PRSS22, PRSS27, PRSS35, PRSS36, PRSS40A, PRTG, PRUNE1, PRUNE2, PRX, PRXL2A, PRXL2B, PRXL2C, PSAP, PSAPL1, PSAT1, PSCA, PSD, PSD3, PSD3-AS1, PSEN1, PSEN2, PSENEN, PSG8, PSG8-AS1,
PSIP1, PSKH1, PSKH2, PSMA1, PSMA2, PSMA3, PSMA3-AS1, PSMA4, PSMA5, PSMA6, PSMA7, PSMB1, PSMB10, PSMB11, PSMB3, PSMB3P2, PSMB4, PSMB5, PSMB6, PSMB7, PSMB9, PSMC1, PSMC2, PSMC3, PSMC3IP,
PSMC4, PSMC5, PSMD1, PSMD11, PSMD13, PSMD14, PSMD14-DT, PSMD2, PSMD3, PSMD4, PSMD5, PSMD6, PSMD6-AS1, PSMD7, PSMD7-DT, PSMD8, PSMD9, PSME1, PSME2, PSME2P3, PSME3, PSME3IP1, PSME4, PSMF1, PSMG1,
PSMG2, PSMG3, PSMG3-AS1, PSMG4, PSORS1C1, PSPC1, PSPH, PSRC1, PSTK, PSTPIP1, PTAFR, PTBP1, PTBP3, PTCD1, PTCD2, PTCD3, PTCH1, PTCSC2, PTDSS1, PTDSS2, PTEN, PTGER1, PTGER4, PTGES, PTGES2,
PTGES2-DT, PTGES3, PTGES3L, PTGES3L-AARSD1, PTGFR, PTGIR, PTGR1, PTGR2, PTGR3, PTGS2, PTH1R, PTHLH, PTK2, PTK2B, PTK6, PTK7, PTMA, PTMS, PTOV1, PTP4A1, PTP4A2, PTP4A3, PTPA, PTPDC1, PTPMT1,
PTPN1, PTPN11, PTPN12, PTPN13, PTPN14, PTPN18, PTPN20, PTPN21, PTPN22, PTPN23, PTPN4, PTPN9, PTPRA, PTPRD, PTPRE, PTPRF, PTPRG, PTPRG-AS1, PTPRH, PTPRK, PTPRM, PTPRN, PTPRN2, PTPRS, PTPRU,
PTRH1, PTRH2, PTRHD1, PTS, PTTG1, PTTG1IP, PTX3, PUF60, PUM1, PUM2, PUM3, PURA, PURB, PURG, PUS1, PUS10, PUS7, PUS7L, PUSL1, PVR, PVT1, PWP1, PWWP2A, PWWP3A, PXDC1,
PXDN, PXK, PXMP2, PXMP4, PXN, PXN-AS1, PXT1, PXYLP1, PYCARD-AS1, PYCR1, PYCR2, PYCR3, PYGL, PYGO2, PYM1, PYROXD1, PYURF, PYY, QARS1, QDPR, QKI, QNG1, QPCT, QPCTL, QRICH1,
QRICH2, QRSL1, QSOX1, QSOX2, QTGAL, QTMAN, QTMAN-AS1, QTRT1, QTRT2, R3HCC1, R3HCC1L, R3HDM1, R3HDM2, R3HDM2-DT, R3HDML-AS1, RAB10, RAB11A, RAB11B, RAB11B-AS1, RAB11FIP1, RAB11FIP2, RAB11FIP3, RAB11FIP4, RAB11FIP5, RAB13,
RAB14, RAB17-DT, RAB18, RAB1A, RAB1B, RAB21, RAB22A, RAB24, RAB25, RAB26, RAB27A, RAB27B, RAB29, RAB2A, RAB2B, RAB30, RAB30-DT, RAB31, RAB32, RAB33B, RAB33B-AS1, RAB34, RAB35-AS1, RAB36, RAB37,
RAB38, RAB39A, RAB39B, RAB3A, RAB3C, RAB3D, RAB3GAP1, RAB3IL1, RAB40A, RAB40B, RAB40C, RAB43, RAB4A, RAB4B, RAB5A, RAB5B, RAB5C, RAB5IF, RAB6A, RAB6B, RAB7A, RAB7B, RAB8A, RAB8B, RABAC1,
RABEP1, RABGAP1, RABGAP1L, RABGAP1L-DT, RABGEF1, RABGEF1P1, RABGEF1P2, RABGGTA, RABGGTB, RABIF, RABL2A, RABL2B, RABL3, RABL6, RACGAP1, RACK1, RAD1, RAD17, RAD18, RAD23A, RAD23B, RAD50, RAD51, RAD51-AS1, RAD51AP1,
RAD51AP2, RAD51B, RAD51C, RAD52, RAD54B, RAD54L, RAD9A, RAD9B, RAE1, RAET1E, RAET1E-AS1, RAET1G, RAET1K, RAET1L, RAF1, RAG1, RAI1, RAI14, RALA, RALB, RALBP1, RALGAPA1, RALGAPA2, RALGAPB, RALGDS,
RALGPS1, RALGPS2, RALY, RALYL, RAMAC, RAMP1, RAN, RANBP1, RANBP2, RANBP9, RANGAP1, RANGRF, RAP1A, RAP1B, RAP1GAP, RAP1GAP2-AS1, RAP2A, RAP2B, RAP2C, RAP2C-AS1, RAPGEF1, RAPGEF2, RAPGEF3, RAPGEF5, RAPGEF6,
RAPH1, RARA, RARB, RARG, RARS1, RARS2, RASA2, RASA3, RASAL2, RASAL2-AS1, RASD1, RASGEF1B, RASGEF1C, RASGRF1, RASGRP1, RASGRP2, RASGRP3, RASIP1, RASL11A, RASSF1, RASSF1-AS1, RASSF2, RASSF3, RASSF3-AS1, RASSF4,
RASSF5, RASSF7, RASSF8, RASSF8-AS1, RAVER1, RAVER2, RB1, RB1-DT, RB1CC1, RBAK, RBAK-RBAKDN, RBBP4, RBBP5, RBBP6, RBBP7, RBBP8, RBBP8NL, RBBP9, RBCK1, RBFA, RBFOX2, RBIS, RBKS, RBL1, RBL2,
RBM10, RBM11, RBM11P1, RBM12, RBM12B, RBM12B-DT, RBM14, RBM14-RBM4, RBM15, RBM15-AS1, RBM15B, RBM17, RBM18, RBM19, RBM20, RBM22, RBM23, RBM25, RBM26, RBM26-AS1, RBM27, RBM27-POU4F3, RBM28, RBM3, RBM34,
RBM38, RBM39, RBM4, RBM41, RBM42, RBM45, RBM47, RBM4B, RBM5, RBM5-AS1, RBM6, RBM7, RBM8A, RBMS1, RBMS2, RBMS3, RBMS3-AS2, RBMS3-AS3, RBMX, RBMXL1, RBP4, RBP5, RBPJ, RBPMS-AS1, RBSN,
RBX1, RC3H1, RC3H1-DT, RC3H2, RCAN1, RCAN2, RCAN3, RCBTB1, RCC1, RCC1L, RCC2-AS1, RCCD1, RCE1, RCHY1, RCL1, RCN1, RCN2, RCOR1, RCOR3, RDH10-AS1, RDH11, RDH12, RDH13, RDH14, RDH5,
RDUR, RDX, RECK, RECQL, RECQL4, RECQL5, REELD1, REEP4, REEP5, REEP6, REL, REL-DT, RELA, RELB, RELCH, RELL1, RELT, REPIN1, REPS1, RER1, RERE, RERGL, REST, RET, RETREG1,
RETREG2, RETREG3, RETSAT, REV1, REV3L, REX1BD, REXO1, REXO2, REXO4, REXO5, RF02164, RFC1, RFC2, RFC3, RFC4, RFC5, RFESD, RFFL, RFK, RFT1, RFTN1, RFTN2, RFWD3, RFX1, RFX2,
RFX2-AS1, RFX3, RFX4, RFX5, RFX8, RFXANK, RFXAP, RGL1, RGL2, RGMB, RGMB-AS1, RGN, RGP1, RGS1, RGS10, RGS12, RGS13, RGS14, RGS2, RGS20, RGS22, RGS3, RGS4, RGS5, RGS6,
RGS9, RGS9BP, RHBDD1, RHBDD2, RHBDD3, RHBDF1, RHBDF2, RHBG, RHCE, RHCG, RHEB, RHEBL1, RHNO1, RHOA, RHOB, RHOBTB1, RHOBTB2, RHOBTB2-AS1, RHOBTB3, RHOC, RHOF, RHOG, RHOJ, RHOQ, RHOT1,
RHOT2, RHPN1, RHPN1-AS1, RHPN2, RIC8A, RIC8B, RICTOR, RIDA, RIF1, RIGI, RIIAD1, RILP, RILPL1, RIMKLA, RIMKLB, RIMOC1, RIMS1, RIMS2, RIN1, RIN2, RING1, RINT1, RIOK2, RIOK3, RIOX2,
RIPK1, RIPK2, RIPK3, RIPK4, RIPOR1, RIPOR3, RIPOR3-AS1, RIT1, RITA1, RLBP1, RLF, RLIG1, RLIM, RMC1, RMDN1, RMDN2, RMDN3, RMI1, RMND1, RMND5A, RMND5B, RMP24, RMP64, RMRP, RN7SK,
RN7SKP104, RN7SKP11, RN7SKP110, RN7SKP135, RN7SKP152, RN7SKP190, RN7SKP192, RN7SKP193, RN7SKP196, RN7SKP2, RN7SKP222, RN7SKP235, RN7SKP241, RN7SKP260, RN7SKP276, RN7SKP297, RN7SKP58, RN7SKP91, RN7SL1, RN7SL108P, RN7SL126P, RN7SL2, RN7SL237P, RN7SL241P, RN7SL244P,
RN7SL26P, RN7SL282P, RN7SL299P, RN7SL3, RN7SL30P, RN7SL346P, RN7SL368P, RN7SL371P, RN7SL380P, RN7SL38P, RN7SL394P, RN7SL408P, RN7SL418P, RN7SL430P, RN7SL43P, RN7SL442P, RN7SL444P, RN7SL446P, RN7SL454P, RN7SL477P, RN7SL4P, RN7SL50P, RN7SL51P, RN7SL521P, RN7SL525P,
RN7SL531P, RN7SL55P, RN7SL598P, RN7SL606P, RN7SL624P, RN7SL635P, RN7SL672P, RN7SL684P, RN7SL688P, RN7SL735P, RN7SL738P, RN7SL760P, RN7SL774P, RN7SL802P, RN7SL81P, RN7SL832P, RN7SL854P, RNA5S12, RNA5SP111, RNA5SP122, RNA5SP131, RNA5SP151, RNA5SP152, RNA5SP156, RNA5SP158,
RNA5SP18, RNA5SP180, RNA5SP199, RNA5SP21, RNA5SP22, RNA5SP222, RNA5SP230, RNA5SP234, RNA5SP240, RNA5SP241, RNA5SP276, RNA5SP283, RNA5SP304, RNA5SP362, RNA5SP38, RNA5SP40, RNA5SP429, RNA5SP434, RNA5SP44, RNA5SP441, RNA5SP442, RNA5SP449, RNA5SP477, RNA5SP480, RNA5SP481,
RNA5SP490, RNA5SP493, RNA5SP499, RNA5SP531, RNA5SP60, RNA5SP85, RNA5SP89, RNA5SP96, RNASE1, RNASE11, RNASE4, RNASE7, RNASE8, RNASEH1, RNASEH1-DT, RNASEH2A, RNASEH2B, RNASEH2C, RNASEK, RNASEK-C17orf49, RNASET2, RND1, RND2, RND3, RNF10,
RNF103, RNF103-CHMP3, RNF11, RNF113A, RNF114, RNF122, RNF123, RNF126, RNF128, RNF13, RNF130, RNF138, RNF139, RNF139-DT, RNF14, RNF141, RNF144A, RNF144B, RNF145, RNF146, RNF150, RNF152, RNF166, RNF167, RNF168,
RNF169, RNF17, RNF170, RNF175, RNF181, RNF182, RNF183, RNF185, RNF19A, RNF19B, RNF2, RNF20, RNF212, RNF212B, RNF213, RNF213-AS1, RNF214, RNF215, RNF216, RNF216P1, RNF217, RNF220, RNF224, RNF225, RNF227,
RNF24, RNF26, RNF31, RNF32, RNF32-DT, RNF34, RNF38, RNF39, RNF40, RNF43, RNF44, RNF5, RNF7, RNF8, RNFT1, RNFT2, RNGTT, RNH1, RNMT, RNPC3, RNPC3-DT, RNPEP, RNPEPL1, RNU1-1, RNU1-104P,
RNU1-19P, RNU1-2, RNU1-38P, RNU1-5P, RNU1-6P, RNU1-8P, RNU11, RNU11-5P, RNU12, RNU2-17P, RNU2-2, RNU2-49P, RNU2-4P, RNU2-63P, RNU4-1, RNU4-2, RNU4-72P, RNU4-80P, RNU4ATAC, RNU4ATAC16P, RNU5A-1, RNU5A-8P, RNU5B-1, RNU5D-1, RNU5E-1,
RNU5E-4P, RNU5E-6P, RNU5F-1, RNU5F-7P, RNU6-1, RNU6-1013P, RNU6-1021P, RNU6-1031P, RNU6-1039P, RNU6-1046P, RNU6-1067P, RNU6-1068P, RNU6-107P, RNU6-1106P, RNU6-1115P, RNU6-1131P, RNU6-1145P, RNU6-1160P, RNU6-117P, RNU6-1191P, RNU6-1214P, RNU6-1216P, RNU6-1220P, RNU6-1223P, RNU6-1231P,
RNU6-1251P, RNU6-1276P, RNU6-1291P, RNU6-1298P, RNU6-1300P, RNU6-1320P, RNU6-1322P, RNU6-1324P, RNU6-1327P, RNU6-145P, RNU6-188P, RNU6-195P, RNU6-197P, RNU6-2, RNU6-215P, RNU6-22P, RNU6-232P, RNU6-237P, RNU6-238P, RNU6-243P, RNU6-246P, RNU6-263P, RNU6-268P, RNU6-269P, RNU6-277P,
RNU6-293P, RNU6-295P, RNU6-29P, RNU6-316P, RNU6-323P, RNU6-330P, RNU6-363P, RNU6-365P, RNU6-369P, RNU6-390P, RNU6-394P, RNU6-409P, RNU6-40P, RNU6-411P, RNU6-430P, RNU6-433P, RNU6-472P, RNU6-501P, RNU6-531P, RNU6-541P, RNU6-554P, RNU6-560P, RNU6-562P, RNU6-563P, RNU6-564P,
RNU6-566P, RNU6-567P, RNU6-570P, RNU6-576P, RNU6-592P, RNU6-596P, RNU6-604P, RNU6-638P, RNU6-679P, RNU6-681P, RNU6-693P, RNU6-699P, RNU6-7, RNU6-715P, RNU6-728P, RNU6-739P, RNU6-744P, RNU6-774P, RNU6-784P, RNU6-793P, RNU6-798P, RNU6-8, RNU6-800P, RNU6-819P, RNU6-821P,
RNU6-823P, RNU6-833P, RNU6-83P, RNU6-841P, RNU6-845P, RNU6-851P, RNU6-884P, RNU6-89P, RNU6-9, RNU6-90P, RNU6-918P, RNU6-927P, RNU6-92P, RNU6-933P, RNU6-946P, RNU6-951P, RNU6-954P, RNU6-97P, RNU6-992P, RNU6-993P, RNU6ATAC, RNU6ATAC11P, RNU6ATAC32P, RNU6ATAC34P, RNU7-11P,
RNU7-160P, RNU7-195P, RNU7-20P, RNU7-27P, RNU7-2P, RNU7-54P, RNU7-74P, RNU7-80P, RNU7-84P, RNU7-88P, RNVU1-14, RNVU1-15, RNVU1-19, RNVU1-21, RNVU1-22, RNVU1-23, RNVU1-26, RNVU1-27, RNVU1-28, RNVU1-2A, RNVU1-3, RNVU1-31, RNVU1-34, RNVU1-6, RNY1,
RNY1P1, RNY1P10, RNY1P16, RNY3, RNY3P16, RNY4, RNY4P10, RO60, ROBO2, ROBO3, ROBO4, ROCK1, ROCK2, ROGDI, ROMO1, ROPN1B, ROR1, ROR1-AS1, ROR2, RORA, RORA-AS1, RP1, RP2, RP9, RP9P,
RPA1, RPA3, RPAP1, RPAP3, RPE, RPF1, RPF2P2, RPGR, RPGRIP1L, RPH3A, RPH3AL, RPIA, RPL10, RPL10A, RPL10P12, RPL10P15, RPL11, RPL12, RPL12P25, RPL12P3, RPL13, RPL13A, RPL13AP27, RPL13P5, RPL14,
RPL14P2, RPL14P3, RPL15, RPL17, RPL17-C18orf32, RPL17P30, RPL18, RPL18A, RPL18AP14, RPL18AP5, RPL19P14, RPL21, RPL21P117, RPL21P18, RPL22, RPL22L1, RPL23, RPL23A, RPL23AP25, RPL23AP3, RPL23AP39, RPL23AP5, RPL23AP66, RPL23AP7, RPL23AP77,
RPL23AP79, RPL23AP82, RPL24, RPL26, RPL26L1, RPL26L1-AS1, RPL26P13, RPL26P32, RPL26P35, RPL27, RPL27A, RPL27P12, RPL28, RPL29, RPL3, RPL30, RPL30P12, RPL30P9, RPL31, RPL31P24, RPL31P25, RPL31P33, RPL31P38, RPL31P43, RPL32,
RPL34, RPL34-DT, RPL34P18, RPL35, RPL35A, RPL36, RPL36A, RPL36A-HNRNPH2, RPL36AL, RPL36AP14, RPL36P1, RPL36P10, RPL37, RPL37A, RPL37A-DT, RPL38, RPL39, RPL3P4, RPL4, RPL41, RPL4P3, RPL4P6, RPL5, RPL5P11, RPL5P24,
RPL5P28, RPL6, RPL7A, RPL7AP32, RPL7AP4, RPL7AP6, RPL7AP60, RPL7AP74, RPL7AP80, RPL7AP82, RPL7AP83, RPL7L1, RPL7P18, RPL7P30, RPL7P55, RPL8, RPL8P4, RPL8P5, RPL9, RPL9P14, RPL9P16, RPL9P24, RPLP0, RPLP1, RPLP1P13,
RPLP2P4, RPN1, RPN2, RPP14, RPP21, RPP25L, RPP38, RPP38-DT, RPP40, RPPH1, RPRD1B, RPS11, RPS12, RPS13, RPS13P4, RPS14, RPS14P6, RPS15, RPS15A, RPS15AP23, RPS15AP29, RPS15AP30, RPS16, RPS17, RPS17P16,
RPS18, RPS18P3, RPS19BP1, RPS2, RPS20, RPS20P20, RPS20P25, RPS20P28, RPS20P29, RPS20P9, RPS21, RPS21-DT, RPS23, RPS23P3, RPS24, RPS26, RPS27, RPS27A, RPS27AP6, RPS27L, RPS27P22, RPS27P30, RPS28, RPS29, RPS2P3,
RPS2P34, RPS2P37, RPS2P46, RPS2P5, RPS3, RPS3AP20, RPS3P2, RPS4X, RPS4XP12, RPS4XP16, RPS4Y1, RPS5P2, RPS5P5, RPS6, RPS6KA1, RPS6KA2, RPS6KA2-IT1, RPS6KA4, RPS6KA5, RPS6KB2, RPS6KC1, RPS6KL1, RPS7, RPS8, RPS8P1,
RPS9, RPSA, RPSAP28, RPSAP31, RPSAP36, RPSAP43, RPSAP52, RPSAP74, RPTOR, RPUSD1, RPUSD2, RPUSD4, RRAGA, RRAGB, RRAGC, RRAGC-DT, RRAGD, RRAS, RRAS2, RRBP1, RREB1, RRM1, RRM2, RRM2B, RRN3,
RRP1, RRP12, RRP15, RRP1B, RRP36, RRP7A, RRP7BP, RRP8, RRP9, RRS1, RRS1-DT, RSAD1, RSBN1, RSBN1L, RSF1, RSL1D1, RSL24D1, RSPH1, RSPH1-DT, RSPH10B, RSPH14, RSPH3, RSPO2, RSPRY1, RSRC1,
RSRC2, RSU1, RTBDN, RTCA, RTEL1, RTEL1-TNFRSF6B, RTF1, RTF2, RTKN, RTKN2, RTL3, RTL5, RTL6, RTL8A, RTL9, RTN1, RTN2, RTN3, RTN4, RTN4IP1, RTN4RL2, RTRAF, RTTN, RUBCN, RUBCNL,
RUFY1, RUFY2, RUFY3, RUFY4, RUMY1, RUMY2, RUNDC1, RUNDC3A, RUNX2, RUSC1, RUSC1-AS1, RUSC2, RUSF1, RUSF1-DT, RUVBL1, RUVBL2, RWDD1, RWDD2B, RWDD3, RWDD3-DT, RWDD4, RXFP1, RXFP3, RXFP4, RXRA,
RXRB, RXYLT1, RXYLT1-AS1, RYK, RYR3, S100A1, S100A10, S100A11, S100A12, S100A13, S100A14, S100A16, S100A2, S100A3, S100A4, S100A5, S100A6, S100P, S100PBP, S1PR1, S1PR3, S1PR4, SAA4, SAAL1, SAC3D1,
SACK1A, SACK1D, SACK1F, SACK1G, SACK1H, SACM1L, SACS, SAE1, SAFB, SAFB2, SAG, SALL4, SAMD10, SAMD11, SAMD12, SAMD13, SAMD14, SAMD3, SAMD4A, SAMD4B, SAMD5, SAMD7, SAMD8, SAMHD1, SAMM50,
SAMMSON, SAMTOR, SANBR, SAP130, SAP30, SAP30-DT, SAP30BP, SAP30BP-AS1, SAR1A, SAR1B, SARAF, SARNP, SARS1, SARS2, SART1, SART3, SASH1, SASS6, SAT1, SAT1-DT, SAT2, SATB1, SATB2, SAV1, SAXO1,
SAXO2, SAXO6, SBDS, SBDSP1, SBF1, SBF2, SBF2-AS1, SBK2, SBNO1, SBNO1-AS1, SBNO2, SBSN, SC5D, SCAANT1, SCAF1, SCAF11, SCAF4, SCAI, SCAMP1, SCAMP1-AS1, SCAMP2, SCAMP3, SCAMP4, SCAMP5, SCAND1,
SCAND3, SCAND3-AS1, SCAP, SCAPER, SCARA5, SCARB1, SCARB2, SCARF1, SCARNA13, SCARNA16, SCARNA17, SCARNA2, SCARNA20, SCARNA3, SCAT1, SCAT2, SCAT8, SCD, SCEL, SCFD1, SCFD2, SCG2, SCG5, SCG5-AS1, SCGB2B2,
SCGN, SCIN, SCIRT, SCLT1, SCLY, SCMH1, SCMH1-DT, SCML1, SCML4, SCN1B, SCN4A, SCN4B, SCN5A, SCN8A, SCN9A, SCNN1A, SCNN1D, SCNN1G, SCO1, SCO2, SCOC, SCP2, SCPEP1, SCRIB, SCRN1,
SCRN2, SCRN3, SCRT1, SCTR, SCTR-AS1, SCUBE1, SCUBE1-AS1, SCUBE2, SCYL1, SCYL2, SCYL2P1, SCYL3, SDAD1, SDAD1P1, SDC1, SDC2, SDC4, SDCBP, SDCBP2, SDCBP2-AS1, SDCCAG8, SDE2, SDF2, SDF2L1, SDF4,
SDHAF1, SDHAF3, SDHAP2, SDHAP3, SDHB, SDHC, SDHD, SDK1, SDK2, SDR39U1, SDSL, SEC11A, SEC11C, SEC13, SEC14L1, SEC14L2, SEC14L5, SEC16A, SEC1P, SEC22A, SEC22B, SEC22C, SEC23A, SEC23A-AS1, SEC23B,
SEC23IP, SEC24A, SEC24B, SEC24B-AS1, SEC24C, SEC31A, SEC31B, SEC61A1, SEC61A2, SEC61B, SEC61G, SEC61G-DT, SEC62, SEC63, SECISBP2, SECISBP2L, SECTM1, SEH1L, SEL1L, SEL1L2, SEL1L3, SELENOF, SELENOH, SELENOI, SELENOK,
SELENOM, SELENOO, SELENOOLP, SELENOP, SELENOS, SELENOT, SELENOW, SEM1, SEMA3A, SEMA3B, SEMA3C, SEMA4B, SEMA4C, SEMA4F, SEMA5A, SEMA5B, SEMA6A, SEMA6B, SEMA6C, SEMA7A, SENP1, SENP2, SENP3, SENP5, SENP6,
SENP7, SENP8, SEPHS1, SEPHS1P6, SEPSECS, SEPTIN10, SEPTIN11, SEPTIN2, SEPTIN3, SEPTIN4, SEPTIN4-AS1, SEPTIN7P1, SEPTIN7P12, SEPTIN7P13, SEPTIN7P2, SEPTIN7P9, SEPTIN8, SEPTIN9, SEPTIN9-DT, SERBP1, SERF2, SERGEF, SERHL2, SERINC1, SERINC3,
SERINC4, SERINC5, SERP1, SERPINA1, SERPINA10, SERPINA11, SERPINA13P, SERPINA5, SERPINB1, SERPINB2, SERPINB7, SERPINB8, SERPINB9, SERPIND1, SERPINE1, SERPINE3, SERPINF1, SERPINH1, SERPINI1, SERTAD2, SERTAD3, SERTAD3-AS1, SERTAD4, SESN1, SESN2

Factor: FOSL2 (FOS like 2, AP-1 transcription factor subunit)
